Term: contact dermatitis
Species: Homo sapiens
Database: DISEASES (Jensen lab), knowledge channel; confidence from 1 to 5
Description: A type of acute or chronic skin reaction in which sensitivity is manifested by reactivity to materials or substances coming in contact with the skin. It may involve allergic or non-allergic mechanisms.
Identifier: DOID:2773
Synonyms: contact dermatitides; contact dermatitis/eczema; Contact Eczema; contact hypersensitivities; Contact Hypersensitivity; Contact Sensitivities
Parent terms: is a dermatitis; is a Eczematous Skin Diseases
Child terms with annotated genes: allergic contact dermatitis (2)

Genes annotated directly (2):
- CARD11 (caspase recruitment domain family member 11): confidence 5, MedlinePlus
- FLG (filaggrin): confidence 5, MedlinePlus
